Organism: Homo sapiens
Source: DIANA-TarBase v9

Targets supported by HITS-CLIP (397):
AASS, ABCA1, ABCA5, ABHD14A, ABHD14A-ACY1, ABTB1, ACAA2, ACBD3, ACSL4, ACSS2, ACTR1B, ACTR2, ACTR6, ADAMTS9, ADCY1, ADCY3, ADNP, AFDN, AHI1, ALG6, ALG8, AMFR, ANGEL1, ANKH, ANKRD50,
ANTXR2, ANXA7, AOC3, AP2S1, AP3S1, APLP2, APP, APPL1, ARL8B, ARRDC3, ASH1L, ASH2L, ATF2, ATG4C, ATP11C, ATP6V1B2, ATP9A, AUTS2, BAG4, BCL2L11, BIRC6, BMAL2, BMP2K, BMPR2, BORCS8-MEF2B,
BRD10, BTRC, C1GALT1C1, C21orf91, C2orf68, CACNA2D1, CACNB4, CADM2, CAPZB, CCDC184, CCPG1, CDKN2AIP, CFAP97, CHD1, CHM, CHST14, CIT, CNEP1R1, CNKSR2, CNOT6, CNOT6L, CNTNAP1, COL6A3, COP1, COPA,
COPS7B, CPD, CPEB2, CPEB3, CPLANE1, CPT2, CSTF1, CTCF, CTNNB1, DAGLA, DAPK1, DDX19A, DDX5, DHRS13, DHX15, DHX8, DHX9, DIABLO, DNM3, DOP1A, DPP9, DR1, DSP, DST, DUSP1,
DYNC1LI2, DYRK1A, E2F3, EFNA5, EFTUD2, EGR1, EIF2A, EIF3A, EIF3G, EIF3M, EIF4G1, ENSG00000256861, ENSG00000258830, ENSG00000266997, ENSG00000282278, ENSG00000283321, ENSG00000285589, EPG5, EPHA4, EPHA7, ERGIC2, EXT1, F2RL1, FAM124A, FARSB,
FAT3, FBLN1, FBXL19, FBXO21, FBXO38, FBXW5, FERMT2, FHOD3, FIP1L1, FLRT2, FNDC3A, FRS2, FSTL1, FTCDNL1, FUBP3, GABRA1, GCN1, GJA5, GNAZ, GNB1, GNPNAT1, GPATCH2L, GPATCH8, GPM6A, GPR173,
GPR27, GREB1, GRIA1, HACD3, HECTD3, HECW2, HERC1, HERC2, HIF1A, HIPK2, HIPK3, HMGCS1, HMGN3, HMGN4, HNRNPA1, HNRNPA3, HNRNPK, HNRNPUL1, HSP90AA1, HTR1B, IARS1, IFIT2, IGF1R, IKZF4, INPP5K,
IPO7, IREB2, IRF2BP2, ISG20L2, ISOC1, ITGB8, KBTBD8, KDM2A, KHDC4, KHDRBS3, KIF3A, KLF12, KLHL29, LATS2, LENG8, LINGO2, LIPE, LOC128125816, LRIG2, LRMDA, LRRC49, LRRC7, LRRC8A, LYSMD2, LYST,
MAG, MAGED1, MAGI1, MAP1A, MAP1B, MAP3K1, MAP3K5, MAP4K4, MARCHF6, MASP1, MBP, MED13, MED13L, MFAP3L, MGRN1, MICAL2, MIDEAS, MPI, MRPS10, MRPS35, MT-ND1, MTA2, MTPN, MTREX, MYCBP2,
MYH10, MYO9A, NAMPT, NBAS, NBEAL1, NCK2, NCKAP1, NDUFAF5, NDUFAF7, NEIL2, NFIA, NIPA1, NIPSNAP1, NKAPD1, NLGN1, NONO, NPEPPS, NSD1, NUFIP2, NUP160, NUP188, NUP35, NXT1, OGT, OSBPL6,
PADI2, PALM2AKAP2, PAPOLA, PCDH7, PCM1, PCTP, PDE3A, PDIA6, PEG10, PEX1, PHLDB2, PHYHIPL, PI4KB, PICALM, PIK3R1, PIK3R4, PIKFYVE, PIP4K2B, PKD2, PKIA, PLCB1, PLPP5, PM20D2, POLR2B, POLR2D,
POU2F1, PPFIA1, PPFIBP1, PPIG, PPP1R12A, PPP2R2B, PPT2, PPT2-EGFL8, PROM1, PRRC2C, PRRG1, PRXL2A, PSD2, PSD3, PSME3IP1, PTAR1, PTGES, PTPRF, PUM1, PURA, PVALB, QKI, R3HDM2, RAB2A, RAB33B,
RAB3GAP1, RAD17, RAF1, RANBP9, RAP1GDS1, RBFOX2, RBM10, RBM26, REEP5, RGPD2, RHOB, RICTOR, RIT1, RNF139, RNF182, RO60, RPN2, RRAGB, RRN3, S1PR5, SCAF11, SCAMP3, SCN4B, SCP2, SEC14L2,
SEC22A, SEC23A, SEMA4D, SENP3, SENP3-EIF4A1, SERINC1, SETX, SF3B3, SH3BP5, SHCBP1, SIRT1, SLC25A33, SLC30A6, SLC35B1, SLC4A10, SMAD1, SMAD5, SMARCA2, SMIM13, SP2, SPRY4, SRF, SSR3, STAT5B, SUPT3H,
SUZ12, SYNE1, SYNPR, SYT16, TAOK1, TARBP1, TDRD7, TDRKH, TFIP11, TMED10, TMEM126B, TMEM18, TNPO1, TNRC6B, TOMM70, TOP2A, TP53BP2, TPD52L2, TPR, TRERF1, TRIM37, TWF1, TXNIP, UBA1, UBE2R2,
UBE2W, UBE4A, UBQLN1, UNC80, USP32, USP47, VPS13D, WASF1, WDR54, WDR83OS, WSB1, XK, XKR6, XPOT, YME1L1, YTHDF1, ZBTB37, ZBTB6, ZDHHC16, ZFX, ZFY, ZNF281

microRNA: hsa-miR-411-5p
